Leucine-rich repeat kinase 2 G2019S mutant (LRRK2 G2019S)
Therapeutic Target Database, patented-recorded target

Gene: LRRK2
Synonyms: PARK8 G2019S mutant; LRRK2 G2019S mutant; Dardarin G2019S mutant
Class: Kinase
EC number: EC 2.7.11.1
Function: The process involves activation of nicotinic acid adenine dinucleotide phosphate (NAADP) receptors, increase in lysosomal pH, and calcium release from lysosomes. Together with RAB29, plays a role in the retrograde trafficking pathway for recycling proteins, such as mannose 6 phosphate receptor (M6PR), between lysosomes and the Golgi apparatus in a retromer-dependent manner. Regulates neuronal process morphology in the intact central nervous system (CNS). Plays a role in synaptic vesicle trafficking. Phosphorylates PRDX3. Has GTPase activity. May play a role in the phosphorylation of proteins central to Parkinson disease. Plays an important role in recuiting SEC16A to endoplasmic reticulum exit sites (ERES) and in regulating ER to Golgi vesicle-mediated transport and ERES organization. Positively regulates autophagy through a calcium-dependent activation of the CaMKK/AMPK signaling pathway.

Drugs by highest clinical status
Patented: Pyrrolo-pyridine derivative 2 (inhibitor); Oxindole derivative 3 (inhibitor); Aminopyridine derivative 3 (inhibitor); Oxindole derivative 4 (inhibitor)
